GO term: lysosome to ER cholesterol transport
Species: Canis lupus familiaris
Database: Gene Ontology annotations
Description: The directed movement of cholesterol, cholest-5-en-3-beta-ol, or cholesterol-containing compounds, from the lysosome to the endoplasmic reticulum.
Identifier: GO:0090120
Synonyms: lysosome to endoplasmic reticulum cholesterol transport
Parent terms: is a lysosomal transport; is a vesicle-mediated transport; is a intracellular cholesterol transport
Aspect: biological process
Evidence codes: IEA electronic annotation

Genes annotated directly: involved in, IEA (4):
DCTN1, NPC1, OSBPL1A, RILP
